microRNA set: CKS1B
Species: Homo sapiens
Database: miEAA, NPInter mature

microRNAs (2):
hsa-miR-425-5p hsa-miR-941
